Disease: Leydig cell tumor
Species: Xenopus tropicalis
Database: Alliance of Genome Resources disease annotations
Description: A sex cord-gonadal stromal tumor that secretes testosterone characterized by excessive proliferation of Leydig cells located in ovary or testicle.
Identifier: DOID:2696
Synonyms: interstitial cell tumor; interstitial cell tumors; Leydig cell neoplasm
Parent terms: is a sex cord-gonadal stromal tumor
Evidence codes: IEA electronic annotation

Associated genes (10):
- lhcgr (luteinizing hormone/choriogonadotropin receptor): implicated via orthology, IEA based on LHCGR (Hsa)
- pdgfra (platelet derived growth factor receptor alpha): marker via orthology, IEA based on PDGFRA (Hsa)
- prmt5 (protein arginine methyltransferase 5): marker via orthology, IEA based on PRMT5 (Hsa)
- kdrl (kinase insert domain receptor like): marker via orthology, IEA based on FLT1 (Hsa)
- esr1 (estrogen receptor 1): marker via orthology, IEA based on ESR1 (Hsa)
- pdgfrb (platelet-derived growth factor receptor, beta polypeptide): marker via orthology, IEA based on PDGFRB (Hsa)
- inha (inhibin subunit alpha): marker via orthology, IEA based on Inha (Rno)
- cga (glycoprotein hormones, alpha polypeptide): marker via orthology, IEA based on CGA (Hsa)
- pdgfa (platelet derived growth factor subunit A): marker via orthology, IEA based on PDGFA (Hsa)
- pdgfb (platelet derived growth factor subunit B): marker via orthology, IEA based on PDGFB (Hsa)
